Organism: Mus musculus
Source: singleCellBase
Tissue: Brain

Markers, PMID 33053343 (4):
Lhx4, Shox2, Skor1, Sox14

Cell type: Vsx2 glutamatergic, Brain
Papers: Molecular Fingerprint and Developmental Regulation of the Tegmental GABAergic and Glutamatergic Neurons Derived from the Anterior Hindbrain
